# response to acidic pH

Organism: Sus scrofa
Source: Gene Ontology annotations
Aspect: biological process
Evidence codes: IEA electronic annotation; ISS sequence or structural similarity

Any process that results in a change in state or activity of a cell or an organism (in terms of movement, secretion, enzyme production, gene expression, etc.) as a result of a pH stimulus with pH < 7. pH is a measure of the acidity or basicity of an aqueous solution.

Genes annotated directly (2):
- GPR4 (G protein-coupled receptor 4): involved in, ISS; IEA
- SLC9A1 (solute carrier family 9 member A1): involved in, IEA; ISS

Genes annotated directly: involved in, IEA (4):
- GPR151 (G protein-coupled receptor 151)
- CTSS (cathepsin S)
- GPR65 (G protein-coupled receptor 65)
- GPR31 (G protein-coupled receptor 31)

Further genes annotated to more specific terms (10):
GNAQ, GPR68, KCNK3, KCNK4, KCNK9, PKD2L1, SCNN1A, SCNN1B, SCNN1G, TRPV1

Identifier: GO:0010447
Parent terms: is a response to pH
Child terms with annotated genes: cellular response to acidic pH (13)
